Organism: Homo sapiens
Source: ChEA3 tissue library, adipose
Content: genes co-expressed with the factor in samples of this tissue

Co-expressed genes (300):
ZNF84, ZBTB1, ZNF354C, THUMPD1, TMEM161B, ZNF24, DNAJB14, CUL5, FAM149B1, KRR1, MYNN, SLC35A3, PGGT1B, SPOPL, ZNF680, ATF2, ZNF197, ZNF181, PAXBP1, TTC21B, ZNF12, ZNF736, ZBTB41, ZBTB44, ZNF841,
UFL1, SENP6, ZNF140, ZNF441, PEX1, CEP57, TMEM106B, KRIT1, ZNF626, ATP6V1C1, ZNF614, HCFC2, ZBTB11, APPL1, POLK, ZBTB33, EDRF1, SMAD5, FHIP2A, CCDC186, ZDHHC21, ZNF41, APPBP2, RBAK, DCUN1D4,
ZNF776, ZNF75D, MAP3K2, ZNF350, CCDC39, G2E3, TUBE1, ZNF529, SAMD8, SLK, CTD-2245F17.3, MINDY2, CEP162, HYCC2, ITCH, CEP120, FOXN2, RNASEL, TRMT5, SYNJ2BP, ARL5A, SNRNP48, METTL14, PCMTD1, MBTD1,
GXYLT1, TRIM23, RAB33B, ZNF136, ATE1, ZNF790, KLHL28, ZNF33A, DZIP3, RB1CC1, STAM2, PUS10, ALG10B, CCNT2, DPY19L4, SEPSECS, ZNF649, PKN2, BTAF1, ZNF780A, PPWD1, ARHGAP12, ZMYM1, TMF1, SOCS4,
ZNF25, OXR1, ZMYM5, CREB1, BNIP2, ZNF780B, CEP290, MIS18BP1, VEZT, CEP44, ZNF224, TMEM260, TOGARAM1, PTAR1, GCC2, PIKFYVE, KLHL24, BTBD8, ZNF449, THAP5, RPS6KB1, ODR4, TTC33, TRMT13, NSD3,
TBL1XR1, RMP64, ANGEL2, PPIL4, USP47, PNRC2, ATG2B, JRKL, ZNF417, TBC1D12, RMND5A, MIER3, KIDINS220, CPNE3, CASD1, AKAP11, ZC3H11A, RP11-488L18.4, RASA2, ZNF230, RAB3GAP2, KANSL1L, ETAA1, ZNF658, MFSD8,
BCLAF1, ZNF280D, TASOR, NAB1, ZMYM6, ZNF107, DDX59, WASHC4, LTN1, ZNF564, ATOSA, ZNF816, CDC40, USPL1, CTDSPL2, EXOC5, RP11-1023L17.1, SPTLC1, BRWD1, AHCTF1, PDS5A, MTREX, ZNF770, SETD7, PJA2,
WDR5B, RELCH, TBC1D23, CMTR2, ZKSCAN8, SLU7, ANKIB1, SREK1IP1, RP11-313J2.1, FBXO38, NR2C1, DNAJC27, ATG14, ZNF420, RNF217, ERCC5, TAB3, SMARCAD1, SLFN12, CYP2U1, TRAPPC11, ZNF655, ZDHHC17, RNF170, CCDC14,
GABPA, DCP2, DCAF17, LIG4, OGFRL1, FAM184A, CGGBP1, PHF20L1, DPP8, DENND6A, ZNF141, SDAD1, MKLN1, AQR, AVL9, FBXO3, PIBF1, ZNF160, SMC5, SGK3, CLIP4, CHIC1, EIF4B, FPGT-TNNI3K, CBR4,
ETNK1, ZNF549, C2orf69, TTC17, ZNF304, KATNBL1, FBXL3, TAF9B, ZNF501, SWT1, CCNT1, GTPBP10, XRN1, ELP2, ZFYVE16, ZNF451, CREBRF, SCAF11, DIS3, ZNF701, WRN, USP45, ZDBF2, ZNF235, VPS4B,
FPGT, BBS10, ZNF577, CEP135, ZBTB34, AFTPH, PLGLB1, C21orf91, ZNF507, SENP7, RNF146, LRRC40, PRPF40A, ZNF621, AP5M1, LCA5, TRIM33, N4BP2L2, MYSM1, CD2AP, ZNF17, ZNF558, VPS41, VPS13A, ORC2,
ZNF606, ZNF540, ZMYM4, RBM26, FNIP1, ELK4, NPHP3, NSUN3, WDR19, UBE3A, TBC1D15, AGTPBP1, KTN1, ST13, TRMT1L, SLC26A2, CDC27, PIK3C2A, PPP4R1L, IRAK3, POLI, ZNF195, ZNF616, LMBRD2, RYK

Transcription factor: ZNF615 (zinc finger protein 615)
